ARNT (aryl hydrocarbon receptor nuclear translocator)
Homo sapiens, ChEA3 tissue library, innate immunity

Content: genes co-expressed with the factor in samples of this tissue

Co-expressed genes (300):
DNM1P34 SLC25A14P1 EEF1A1P41 IGLVIVOR22-2 FASLG CTD-2576D5.3 EIF4A1P12 KRTAP10-4 ARL4AP1 RP11-204M4.1 RPS3AP3 TRAJ6 TRAJ7 RP11-445O16.2 RP11-182J1.11 TRAJ35 TRAJ1 KRTAP10-7 AC073415.2 RP11-293G6__B.8 CTD-2285G11.1 RP11-227D13.2 TRAJ34 ADAD1 TRAJ9
TRAJ5 TRAJ18 AC016908.1 CKBP1 FXNP2 RP11-751L19.1 AL135791.1 AC131097.4 RP11-613F22.7 RP11-390F4.2 LYARP1 STYK1 BMPR1AP1 SPINK4 RP11-613C6.4 FDPSP5 RP1-281H8.3 TRAJ8 RP13-150K15.1 TRIM53BP TMA16P2 RP4-552O12.1 RNF2P1 FETUB KCNE2
RPL23AP64 RP5-837I24.1 CALM1P1 RP11-656G20.1 AC016292.3 RP11-1072C15.1 TRBV2 RP11-316K19.3 SF3A3P1 RP11-320L11.2 HORMAD2 FAM204BP TXNDC8 SHMT1P1 AC090453.1 RP4-800G7.1 RP11-715I4.1 AC073464.11 RPL12P27 RP11-15B17.2 CCNE2 TRAV4 FDPSP4 TRGV7 FDPSP1
RP5-1147A1.1 SH2D1A RP11-616L12.4 H2BC27P RP11-342M1.7 GGT2P PLA2G2F ITM2A GNAI2P1 PZP TRGV2 WBP11P1 CD8A GAPDHP28 PSMA8 EIF4A1P11 RP11-540B6.2 TGIF2P1 OGN TRAJ12 FKBP6 HNRNPA1P60 SUV39H2 ELF1 NPM1P33
GNRHR FLI1 DFFBP1 XCL2 ANKMY1 LCK ABCA12 RP11-1018J11.1 MAP3K3 COL6A5 ZNF235 RP11-330L19.2 IQGAP1 OMA1 OCA2 EFCAB14 ZEB2 XCL1 DISC1 TLR6 RP11-84H6.1 DTHD1 RAB27A CARD6 STARD13
LL0XNC01-131B10.2 AC138744.2 RPL36AP45 EED CTDSP2 GOLGA8Q PDGFD YPEL2 RP11-678L1.1 RECQL TLR4 RPS2P4 RP11-82H13.2 RNF4 ENOX2 TGOLN2 NOTCH2 HNRNPA1P39 USP19 ARHGAP26 PTPRC GBF1 DOCK2 DOCK8 KLRG1
CCDC15 ANO6 MBP VSX2 HENMT1 CCNA2 DHX8 IDE KRT18P57 FAM91A1 HPS3 BMP2K WASF2 TRBJ1-5 ZPLD1 ATF6 PECAM1 NUP214 FYB1 ZZEF1 TGFBR2 NBPF5P ARID3B RIC1 IQGAP2
SPATA32 TRGC2 RB1 CALML4 STK38 NCOA2 THEMIS ADSS1 RP11-2H8.4 HNRNPA1P21 RFC5 TLR5 SP3 AC000041.8 NCKAP1L PPP2R5D NAIP RP11-393I2.2 OXGR1 MR1 KLRC4-KLRK1 TDRD12 MAP3K1 RPL7AP64 AFF1
GIMAP6 SGMS1 IL2RB MAPK14 TMEM164 RP11-481A20.10 SLF1 DOCK11 ASXL2 ZKSCAN7 LIG1 ALG6 GANAB TTC31 MRPL35P3 ZNF319 SLFN11 EVI2A PHF8 CDCA5 AMY2A NCOA4 SLC9A9 PPWD1 CHTF18
DPYD HOPX HMGB1P4 TMEM209 ADIPOR1 TRGJ1 TRGJ2 TRAPPC11 PIGM MAPRE1P1 SLC46A1 PHOSPHO2 GZMM TLN1 TMEM127 MBNL1 PLCL2 ZC3H10 MBNL2 ANTXRLP1 ARHGEF6 NDUFB8P2 MBNL3 CNOT1 SEC24D
BICRAL MTMR2 HBP1 EEF1B2P3 DIAPH2 EVI2B TUT7 RASSF3 SLC45A4 VPS39 SMCR8 PIAS1 XRN2 TRIP13 PLEKHG4 WDTC1 CLMN TOR1AIP1 TIRAP PPIAP3 RP11-244H3.4 OSBPL11 PLEKHA2 SYCP2 AKAP10
WDR7 RPSAP73 BLTP3A DCAF12 RASGRP4 CD46 VPS11 MANEA RAD54B CKAP2L SNX2 MSN GRB2 GLUL KLF3 RP11-9D8.1 HSD17B11 SNX29 MON2 NLRX1 KCTD20 RNF216 ZNF510 TUBA4A DASS-161H22.6
